GO term: vacuolar acidification
Species: Macaca mulatta
Database: Gene Ontology annotations
Description: Any process that reduces the pH of the vacuole, corresponding to an increase in hydrogen ion concentration.
Identifier: GO:0007035
Parent terms: is a intracellular pH reduction
Child terms with annotated genes: lysosomal lumen acidification (13)
Aspect: biological process
Evidence codes: IBA biological aspect of ancestor

Genes annotated directly: involved in, IBA (9):
- ATP6V0A1 (ATPase H+ transporting V0 subunit a1)
- ATP6V0A2 (ATPase H+ transporting V0 subunit a2)
- ATP6V0A4 (ATPase H+ transporting V0 subunit a4)
- ATP6V0D2 (ATPase H+ transporting V0 subunit d2)
- ATP6V1B1 (ATPase H+ transporting V1 subunit B1)
- ATP6V1B2 (ATPase H+ transporting V1 subunit B2)
- ATP6V1D (ATPase H+ transporting V1 subunit D)
- TCIRG1 (T cell immune regulator 1, ATPase H+ transporting V0 subunit a3)
- VMA22 (vacuolar ATPase assembly factor VMA22)

Further genes annotated to more specific terms (12):
- SNAPIN (SNAP associated protein)
- LAMP1 (lysosomal associated membrane protein 1)
- CLN6 (CLN6 transmembrane ER protein)
- CLN3 (CLN3 lysosomal/endosomal transmembrane protein, battenin)
- TMEM9 (transmembrane protein 9)
- VMA12 (vacuolar ATPase assembly factor VMA12)
- CLN5 (CLN5 lysosomal BMP synthase)
- GRN (granulin precursor)
- LAMP2 (lysosomal associated membrane protein 2)
- PPT1 (palmitoyl-protein thioesterase 1)
- ATP6V1H (ATPase H+ transporting V1 subunit H)
- ATP6AP2 (ATPase H+ transporting accessory protein 2)
